# Cytotoxic T cell, Skin

Organism: Homo sapiens
Source: CellMarker 2.0
Tissue: Skin
Condition: normal

Marker genes (2):
- CRTAM (cytotoxic and regulatory T cell molecule): reported as CD355; experiment (PMID 33483337)
- MAPKAPK5 (MAPK activated protein kinase 5): experiment (PMID 33442026)

Cell Ontology: CL:0000910
Papers: Biallelic truncating variants in MAPKAPK5 cause a new developmental disorder involving neurological, cardiac, and facial anomalies combined with synpolydactyly. Genetics in medicine : official journal of the American College of Medical 2021 (PMID 33442026) | Persistence of mature dendritic cells, T H 2A, and Tc2 cells characterize clinically resolved atopic dermatitis under IL-4Rα blockade. Science immunology 2021 (PMID 33483337)
